Organism: Xenopus laevis
Source: Gene Ontology annotations
Aspect: biological process
Evidence codes: IEA electronic annotation; ISS sequence or structural similarity

Genes annotated directly (3):
- ccdc47.S (coiled-coil domain containing 47 S homeolog): acts upstream of or within, ISS
- nomo3.L (NODAL modulator 3 L homeolog): acts upstream of or within, IEA
- tmem147.S (transmembrane protein 147 S homeolog): acts upstream of or within, ISS

GO term: multi-pass transmembrane protein insertion into ER membrane
A process of protein insertion of multi-pass membrane proteins into the endoplasmic reticulum (ER) membrane. Insertion of multi-pass membrane proteins is mediated by the multi-pass translocon complex and takes place following membrane insertion of the first few transmembrane segments of proteins by the SEC61 complex to promote insertion of subsequent transmembrane regions.
Identifier: GO:0160063
Parent terms: is a protein insertion into ER membrane
